Organism: Homo sapiens
Source: Enrichr library InterPro Domains 2019
Set type: genes whose proteins contain a domain or belong to a family
Resource: https://www.ebi.ac.uk/interpro/

Genes (28):
BCKDK, HSP90AA1, HSP90AA2P, HSP90AA4P, HSP90AB1, HSP90AB2P, HSP90AB3P, HSP90AB4P, HSP90B1, MLH1, MLH3, MORC1, MORC2, MORC3, MORC4, PDK1, PDK2, PDK3, PDK4, PMS1, PMS2, PMS2P1, PMS2P11, PMS2P3, SMCHD1,
TOP2A, TOP2B, TRAP1

Gene list: Histidine kinase/HSP90-like ATPase
